# L-lysine Catabolic Process (GO:0019477)

Organism: Homo sapiens
Source: Enrichr library GO Biological Process 2026
Set type: genes annotated to a Gene Ontology biological process
Resource: http://www.geneontology.org/

Genes (9):
AASS, ALDH7A1, CRYM, DLD, ECHS1, GCDH, HYKK, PIPOX, SLC25A21
